# Activated CD4+ T Cell Peripheral Blood Human

Organism: Homo sapiens
Source: Enrichr library CellMarker 2024
Set type: marker genes of a cell type
Resource: http://bio-bigdata.hrbmu.edu.cn/CellMarker/

Genes (9):
CD4, CD3E, CD40LG, ICOS, CD69, STAT3, SOCS3, SELL, TCF7
